# Mouse Motor Cortex-cluster-Layer 5-6 Glutamatergic Neuron, Near-Projecting 1

Organism: Mus musculus
Source: Enrichr library Azimuth 2023
Set type: marker genes of a cell type
Resource: https://azimuth.hubmapconsortium.org/

Genes (9):
Cadps2 GM26883 Grik1 Il1rap Nxph1 Rbfox1 Tmem132d Tshz2 Vwc2l
